Organism: Gallus gallus
Source: Gene Ontology annotations
Aspect: biological process
Evidence codes: IEA electronic annotation

Genes annotated directly (1):
- SLC7A6 (solute carrier family 7 member 6): involved in, IEA

GO term: glycine betaine transport
The directed movement of glycine betaine, N-trimethylglycine, into, out of or within a cell, or between cells, by means of some agent such as a transporter or pore.
Identifier: GO:0031460
Synonyms: N-trimethylglycine transport
Parent terms: is a amino-acid betaine transport
